cholesterol import
Homo sapiens, Gene Ontology annotations

The directed movement of cholesterol into a cell or organelle.

Identifier: GO:0070508
Synonyms: cholesterol uptake
Parent terms: is a cholesterol transport
Aspect: biological process
Evidence codes: EXP inferred from experiment; IBA biological aspect of ancestor; IDA direct assay; IEA electronic annotation; IMP mutant phenotype; ISS sequence or structural similarity

Genes annotated directly (6):
- APOA1 (apolipoprotein A1): involved in, IMP PMID:14718538
- CD36 (CD36 molecule (CD36 blood group)): involved in, IDA (causally upstream of positive regulation of macrophage derived foam cell differentiation) PMID:10772654; ISS; IEA
- LDLR (low density lipoprotein receptor): involved in, IMP (part of cholesterol homeostasis) PMID:6299582; ISS; IEA
- SCARB1 (scavenger receptor class B member 1): involved in, IMP (occurs in brain endothelium) PMID:11208913; IMP PMID:26965621; ISS; IBA; 2 more
- STARD4 (StAR related lipid transfer domain containing 4): involved in, EXP PMID:18403318; IDA PMID:18403318; IBA
- STARD5 (StAR related lipid transfer domain containing 5): involved in, IDA PMID:18403318; IBA
